# alcoholic pancreatitis

Organism: Homo sapiens
Source: Rat Genome Database disease ontology annotations
Evidence codes: EXP inferred from experiment; IAGP association of genotype and phenotype; IDA direct assay; IEP expression pattern

Acute or chronic INFLAMMATION of the PANCREAS due to excessive ALCOHOL DRINKING. Alcoholic pancreatitis usually presents as an acute episode but it is a chronic progressive disease in alcoholics.

Genes annotated directly (6):
- CCK (cholecystokinin): disease progression, IEP PMID:11185710
- CFTR (CF transmembrane conductance regulator): IAGP PMID:26089335
- CA2 (carbonic anhydrase 2): IDA PMID:15831920
- VWF (von Willebrand factor): IEP PMID:30214418
- UGT1A7 (UDP glucuronosyltransferase family 1 member A7): IAGP PMID:12806614
- PTHLH (parathyroid hormone like hormone): EXP from CTD PMID:22280800

Identifier: DOID:4988
Parent terms: is a pancreatitis; is a Alcohol-Related Disorders
